MDL 72832
Homo sapiens, Probes & Drugs

Targets (14):
- ADRA1A (adrenoceptor alpha 1A): biochemical pActivity 7.8
- ADRA1B (adrenoceptor alpha 1B): biochemical pActivity 7.8
- ADRA1D (adrenoceptor alpha 1D): biochemical pActivity 7.8
- ADRA2A (adrenoceptor alpha 2A): biochemical pActivity 6.4
- ADRA2B (adrenoceptor alpha 2B): biochemical pActivity 6.4
- ADRA2C (adrenoceptor alpha 2C): biochemical pActivity 6.4
- ALDH1A1 (aldehyde dehydrogenase 1 family member A1): biochemical pActivity 5.4
- DRD2 (dopamine receptor D2): biochemical pActivity 6.8
- FFP: biochemical pActivity 4.1
- HTR1A (5-hydroxytryptamine receptor 1A): biochemical pActivity 9.1
- HTR1B (5-hydroxytryptamine receptor 1B): biochemical pActivity 6.2
- HTR2A (5-hydroxytryptamine receptor 2A): biochemical pActivity 6.2
- HTR2B (5-hydroxytryptamine receptor 2B): biochemical pActivity 6.2
- HTR2C (5-hydroxytryptamine receptor 2C): biochemical pActivity 6.2
